PMC6509210-42003 2019 420 MOESM2 ESM.xlsx-ACVR1 Vs WT-Symbol ACVR1
Homo sapiens, Enrichr library Rummagene kinases

Study: PMC6509210
Set type: gene sets mined from supplementary tables of open-access papers
Resource: https://rummagene.com/

Genes (241):
ELOVL2, FOXG1, LIN28B, KLRC1, ELL2, DLX2, SCUBE2, ZFYVE28, HS3ST3B1, RSPH1, PLIN2, NTRK2, CXCL2, NETO2, ACTN2, TBX1, NR2E1, NR4A3, FLRT3, CDH13, GLIS1, HIF3A, PSD2, ANG, CSPG5,
MX1, CSRP1, SFPQ, BCAS1, HSPB8, DDIT4L, GLIS3, MGST1, PTGDS, CRLF1, PPP1R1A, KCNMB2, LIMK2, PCP4, ADSS1, HSPB1, KCNMB1, WWTR1, PDGFRA, MGAT4C, PLAUR, CD44, C2CD4A, CDKN1A, BCL2A1,
TRNP1, H2BC5, PIPOX, CDCA7L, HK2, SNX31, FOSL2, CADPS, CP, TLE1, KLHL4, ST6GAL2, TFAP2A, WIF1, CH25H, TMEFF2, ATOH8, SYNPR, APLNR, TREM1, PPP1R3C, EFEMP1, IL1RN, PRRX1, IGFBP5,
GBP1, GPC3, ARX, ONECUT2, TWIST1, NRN1, LRRC69, DNAJB1, SYNPO2, LHX2, EGR2, S100A10, IGFBPL1, ERBB4, ENC1, GFPT2, AZGP1, RARB, GBP3, CA9, EMILIN1, IRX5, AQP4, RGL3, RASL11B,
CYTIP, LRAT, KYNU, EMX2, ADCY2, CXCL1, PGAM2, ZIC1, NFASC, PAX3, SPINK1, SERTAD4, FGFR3, RGS9, IL1R1, RSPO3, MYLK, TSPYL5, ANGPTL4, MAFF, RNASE1, FZD7, RAB34, SFRP4, CA3,
MBP, STC2, SOCS2, KCTD4, HOXD8, RASGEF1A, FOXD1, RNASE4, GREM1, MAB21L1, LMOD1, PPARG, ZFPM2, MYO7B, RGS1, PLP1, FGFRL1, TGFBI, S100A9, CPNE6, PMP2, GRHL3, CAMK2A, ITGBL1, PLAT,
MAP7, FTH1, NUPR1, CRYAB, PFKFB2, RGS11, CDH1, CXCL3, RELN, PAQR6, MAMDC2, COL1A2, FZD8, GBP2, PKP2, VAV3, PDK1, MOXD1, FAS, ST6GALNAC5, PCSK1, GPRC5A, CXCR4, PLAG1, HSPA1A,
HOXD3, WFDC1, SPON2, RARRES2, CHI3L1, GEM, ETV5, PLA2G5, KLRC4, FOXD3, NPTX1, S100A8, TEX14, CHRDL1, PTGS2, IL18R1, CALB2, OLFML3, ITPKB, GABRB2, SRGN, MX2, BAG3, UNC5D, DIO3,
DES, ACVR1C, ASPA, TBX15, DNAJB2, OSR1, ADM, PRPH, DAAM2, VEGFA, SPSB1, CSTA, KCNJ16, CX3CR1, LDLR, NNMT, DUSP4, MOBP, IL6R, SALL1, HOXB2, ARRDC4, NFIL3, G0S2, HS3ST3A1,
ABTB3, IL1R2, KLHL14, GABRB1, ZFHX4, PLN, RGS2, OSMR, RASL12, SCARA3, DAO, ARL9, CDH4, KCNK3, AEBP1, CLXN
